Organism: Homo sapiens
Source: ChEA3 tissue library, osteoblast
Content: genes co-expressed with the factor in samples of this tissue

Co-expressed genes (300):
ACOT11, ALK, RP11-491H9.4, SLC2A5, CFAP20DC, RIMKLA, PTPN22, EEF1A2, PDE4C, RP11-432I13.6, CREG2, FIBCD1, ZP1, AC005189.6, KCNA7, ESYT3, CTB-60B18.17, LCE3D, APLN, MORF4L1P7, ZBTB8OSP1, SLAMF9, HILPDA, DLX4, IGLON5,
RP11-441M10.1, ISM2, CDA, CA9, KISS1R, C2orf72, SLC6A4, MUC13, TREM1, ADTRP, CTB-60B18.15, IL33, MTND1P34, ABCA13, OFD1P5Y, RET, DNASE1L3, ZNF395, NTS, ERO1A, IL13RA2, CASKIN1, MT3, WFIKKN1, PCOLCE2,
DLK1, ENO2, OR4D6, IPMK, ADRA2B, MCF2L, FGL2, TESPA1, TPBGL, GPER1, RP1-229K20.5, PTPRH, SPINT4, SDAD1P4, B3GNT4, FAM162A, PFKFB3, TIMP3, OR1J4, C12orf56, TAF9B, CTB-60B18.6, GJC2, NDRG1, PKP3,
PGF, SLCO4A1, PFKFB4, ATP1A3, CH17-13I23.2, F3, LHB, GPR160, CGB7, LRRC8C, CGB3, MIMS1, NMNAT2, ATG9B, AC008694.3, LLPHP1, RP11-686N4.1, TSPY2, ANPEP, APOA4, STC1, PLAT, FGF11, MMP10, IGSF9B,
LINC03040, EIF4EP4, MYOM3, HMOX1, RBBP9, PPP1R14C, PAQR9, NIM1K, KRT33B, NTF4, TPD52, DARS1, CAMKK1, SYN3, ALOX15B, TCAF2, SPAG4, RP11-201O14.2, CTB-60B18.10, UBA6, BNIP3L, DLX3, AKR7A2P1, KRT18P56, GLYATL1,
CCN5, RP11-77P16.3, OSCAR, RHCG, CRACR2B, NECAP1P2, DHRS9, GABBR2, PAICSP6, ADPRHL1, NRIP3, ALG1L2, AGPAT4, LRRC10B, PROCR, GFRA2, GPI, PPP1R3G, SYT7, SYTL3, SRD5A3, IL21R, RP11-155G14.5, HLA-J, ALDOC,
CTD-2194F4.2, PGK1, STK35, PDK1, RPL17P50, HSD3B7, DAW1, COL22A1, TEK, S100B, MTND2P19, TFR2, PODXL, PLA2G2A, RP11-697H9.5, MMP19, GPR157, NPTX1, KRT8P43, C1QL1, LXN, OR52E2, BNIP3, OR1J2, GBE1,
TSKS, FAM43B, RGS20, SLC16A1, STAC2, ECEL1, BICDL2, MCHR1, OR10W1, CTAGE6, RPEP1, VWA1, MXI1, DDX41, POFUT4, CGB2, EFNA3, RP11-304F15.5, AQP10, FAM13A, FRMPD4, COXFA4L2, ALKBH5, HLA-G, ZMYND8,
KCTD11, GLYATL2, PLOD2, KCNC4, CSHL1, ATP5PBP1, IGFBP3, GPR146, CTB-60B18.22, RP11-1G11.2, GYS1, CNOT8, IFNE, ZNF680P1, ADGRL4, RP11-249L12.1, ADSS1, CA12, ARFGEF3, RPS20P31, BRD7P6, GRIN1, PNMA2, CDCA2, TAS1R1,
CLDN14, CPNE5, CRLF1, SERPINE1, AC008264.4, CGB8, SIM2, MCUB, PYGM, ENKUR, RP11-107C16.2, RP11-10A14.8, RP11-232A1.2, TUBGCP5, HTR6, GIPR, LCN1, IGKV1D-37, MTCO1P7, SLC9B1P1, TRAV15, CCT6P4, C10orf90, RP11-679I18.4, ASCL2,
SNCB, LY6K, RP11-665C16.1, TPD52L3, KRT8P32, LL0XNC01-105G4.3, SEMG1, BAIAP3, SLC2A13, DNAH11, DEPP1, ANGPTL4, NDUFB9P2, STAC, RAB8B, ADAMTS16, FRG2HP, NEUROD4, RP11-335E14.1, SYTL2, HTR5A, ITPR1, RPL35P6, NLRP3P1, SLC38A5,
GGT1, PRELP, HK2, OR10K2, ADAMTS20, SLC8A3, ANO7, STK4, NT5E, PSMC1P5, GPAM, GRB14, TMEM70, CCL28, GTF2IP8, BMP6, CDON, EGLN1, KRT8P47, SLN, QRFP, YPEL1, LPO, OR5AP2, RP11-474D14.2

Transcription factor: ESR2 (estrogen receptor 2)
